Set: Blood_CT2_transitional Dendritic Cell
Species: Homo sapiens
Database: Harmonizome dataset HuBMAP ASCT+B Annotations
Link: http://purl.obolibrary.org/obo/CL_0000840
Set type: cell type
Association: gene-cell type associations from curated genetic association studies
Measurement: association by various assays and literature curation

Genes (8):
- IL3RA (interleukin 3 receptor subunit alpha)
- NCAM1 (neural cell adhesion molecule 1)
- AXL (AXL receptor tyrosine kinase)
- FCGR3B (Fc gamma receptor IIIb)
- CD19 (CD19 molecule)
- CD22 (CD22 molecule)
- SIGLEC6 (sialic acid binding Ig like lectin 6)
- CD14 (CD14 molecule)
